Organism: Danio rerio
Source: FishEnrichr library Phenotype GeneRIF Predicted zscore
Set type: genes predicted for the term from their co-expression with genes already linked to it

Genes (68):
- abrab (actin binding Rho activating protein b)
- aspm (assembly factor for spindle microtubules)
- cdc14aa (cell division cycle 14Aa)
- cdh1 (cadherin 1, type 1, E-cadherin (epithelial))
- cdx1b (caudal type homeobox 1 b)
- cep290 (centrosomal protein 290)
- chrna6 (cholinergic receptor, nicotinic, alpha 6)
- clcn2b (chloride voltage-gated channel 2b)
- crb1 (crumbs cell polarity complex component 1)
- crb2a (crumbs cell polarity complex component 2a)
- csrp1a (cysteine and glycine rich protein 1a)
- ctnna1 (catenin alpha 1)
- disc1 (DISC1 scaffold protein)
- dock1 (dedicator of cytokinesis 1)
- dock5 (dedicator of cytokinesis 5)
- egfra (epidermal growth factor receptor a (erythroblastic leukemia viral (v-erb-b) oncogene homolog, avian))
- elovl4b (ELOVL fatty acid elongase 4b)
- epas1b (endothelial PAS domain protein 1b)
- fgfr1a (fibroblast growth factor receptor 1a)
- flii (FLII actin remodeling protein)
- gas2l3 (growth arrest specific 2 like 3)
- gatd3l (glutamine amidotransferase class 1 domain containing 3, like)
- guca1c (guanylate cyclase activator 1C)
- hs3st3l (heparan sulfate (glucosamine) 3-O-sulfotransferase 3-like)
- igf1ra (insulin like growth factor 1a receptor)
- il6st (interleukin 6 cytokine family signal transduce)
- inaa (internexin neuronal intermediate filament protein, alpha a)
- irag2 (inositol 1,4,5-triphosphate receptor associated 2)
- itgb8 (integrin subunit beta 8)
- kat6a (lysine acetyltransferase 6A)
- klf2a (KLF transcription factor 2a)
- ldb2a (LIM domain binding 2a)
- lrp2a (low density lipoprotein receptor-related protein 2a)
- lrp5 (low density lipoprotein receptor-related protein 5)
- macf1a (microtubule actin crosslinking factor 1a)
- marchf8 (membrane-associated ring finger (C3HC4) 8)
- mul2 (mitochondrial E3 ubiquitin protein ligase 2)
- myog (myogenin)
- ndrg1b (N-myc downstream regulated 1b)
- ninl (ninein-like)
- nrl (neural retina leucine zipper)
- ntn2 (netrin 2)
- opn1lw1 (opsin 1 (cone pigments), long-wave-sensitive, 1)
- opn1sw2 (opsin 1 (cone pigments), short-wave-sensitive 2)
- opn4.1 (opsin 4.1)
- pak4 (p21 protein (Cdc42/Rac)-activated kinase 4)
- pals1a (protein associated with LIN7 1, MAGUK p55 family member a)
- pcdh15a (protocadherin-related 15a)
- pi4kaa (phosphatidylinositol 4-kinase, catalytic, alpha a)
- plxnb2a.1 (plexin b2a, tandem duplicate 1)
- prdm5 (PR domain containing 5)
- prnpa (prion protein a (Kanno blood group))
- rab6a (RAB6A, member RAS oncogene family)
- rbp3 (retinol binding protein 3)
- rho (rhodopsin)
- rhol (rhodopsin, like)
- scrib (scribble planar cell polarity protein)
- six7 (SIX homeobox 7)
- smad7 (SMAD family member 7)
- sox19b (SRY-box transcription factor 19b)
- st14a (ST14 transmembrane serine protease matriptase a)
- stat3 (signal transducer and activator of transcription 3 (acute-phase response factor))
- tnpo2a (transportin 2a)
- unc119a1 (unc-119 lipid binding chaperone a1)
- urb2 (URB2 ribosome biogenesis homolog)
- vclb (vinculin b)
- zdhhc16a (zDHHC palmitoyltransferase 16a)
- znf574 (zinc finger protein 574)

Gene set: apical protein localization
